Organism: Homo sapiens
Source: Harmonizome dataset GO Biological Process Annotations 2015
Set type: biological process

Genes (4):
WNT4, PAX2, LHX1, STRA6

Gene set: paramesonephric duct development
The process whose specific outcome is the progression of the paramesonephric duct over time, from its formation to the mature structure. Mullerian ducts (or paramesonephric ducts) are paired ducts of the embryo that run down the lateral sides of the urogenital ridge and terminate at the mullerian eminence in the primitive urogenital sinus. In the female, they will develop to form the fallopian tubes, uterus, cervix, and the upper portion of the vagina; in the male, they are lost. These ducts are made of tissue of mesodermal origin. (Gene Ontology, GO_0061205)
Link: http://amigo.geneontology.org/amigo/term/GO:0061205
